Organism: Homo sapiens
Source: ChEA3 tissue library, innate immunity
Content: genes co-expressed with the factor in samples of this tissue

Co-expressed genes (300):
MAPK14, DISC1, SETDB2, FBXO9, ARHGEF6, KCNE3, DOCK11, MAP3K3, ACSS1, RASGRP4, CCDC15, RPL7AP64, NCKAP1L, FYB1, RGS18, TLR5, GALK2, DOCK2, FRAT2, SORL1, TGFBR2, NHSL2, SPTLC2, QARS, GRK2,
GIT2, DOCK8, BNIP2, RAB37, STK38, CRTAP, ZDHHC7, TPP2, PHKA2, RREB1, SYK, YPEL2, MBNL2, SAMHD1, INSR, PTPRC, UBR2, LRRC8D, RP11-632K20.7, PTPN18, TUBGCP3, ZFP36L2, OTULINL, DIAPH2, MBNL3,
BTK, DGLUCY, TLR6, SLC46A1, SASH3, GOLGA8R, ACAP2, ZEB2, RP11-382B18.5, CCDC144BP, ACSS2, TMLHE, CREB3L2, CARD8, ARHGAP30, LYST, ERLIN1, EVI2B, GOLGA8N, MBP, ZNF318, TK2, UTRN, COMMD3, RNF220,
CEP192, EVI2A, HPS3, MS4A6A, GOLGA8M, PRKCB, LGALS8, PLCL2, USP3, NAIP, PLEKHA2, ARRB1, MYCBP2, HOXA10, MIS18BP1, AGO4, PARP16, EPOR, MYO1F, RNF125, ALDH3B1, PDCD6IPP2, PLPBP, S100P, SNX2,
ATM, RAB44, CYP4V2, RP11-578F21.10, CTB-52I2.4, CD33, IFNGR1, INPP5D, AC159540.14, FRAT1, ALPK1, BIN2, CPPED1, ADCY7, H3C2, RP11-12A20.6, OMA1, ATP10D, OSBPL11, EDEM3, RP11-497H16.7, MAPKAPK3, GIMAP6, RHOT1, WWP1,
ELF1, ATP8B4, DIS3L, HEBP2, FAM217B, CTSG, TRPM7, ADGRA2, PPIP5K2, NHERF1, CLEC2A, TBC1D5, RP11-848G14.5, SIRPB2, EIF2S3, AC055876.1, SNRPGP14, SNX5, H2BC13, TKT, VPS36, TSC22D3, GIMAP1, MBNL1, GFI1,
NFAM1, ARL11, GLO1, SLC35A1, ARHGAP26, PECAM1, HHEX, SIGLEC22P, WDR91, SLC16A5, H2AC13, KLHL18, CLEC2B, ORAI3, MILR1, CCDC144A, GOLGA8J, SLFN11, HOXA13, BOD1L2, IKBKB, PCTP, SEC24D, LTB4R2, CLEC12B,
CSF3R, TGFBRAP1, CUL9, ZNF780A, HOXC4, PARVG, NLRC4, SLC22A15, TMEM164, FBXL5, GIMAP1-GIMAP5, HOXA9, BIRC6, BMP2K, CD302, EFCAB14, TTC31, MYB, ARHGAP17, VSIR, RP11-578F21.13, MPP7, TBC1D14, GDE1, VPS13C,
ICA1, PIGS, KIZ, SNX1, ARNT, TMCO6, UROC1, PDYN, H2BC17, SNX18, SPOPL, DRAM2, PXK, MGAT4A, TRAPPC11, LRRC25, MCIDAS, HOXA11, INTS8, DCAF8, ACACB, DENND1A, EIF2AK4, ATP8B3, GIMAP4,
HOXC5, RP11-555K2.2, NAGK, SSH2, OPRL1, RAB27A, AC092881.1, IQGAP1, CBX7, RGS19, CEP152, PIAS1, ASXL2, ADAM10, CD46, REEP4, SCAP, CARD6, DPP8, MID1IP1, TMEM94, SKAP2, FOXO4, CTD-2010I16.1, NCOA2,
ZNF652, ATF6B, MAP3K1, INPPL1, NAGA, ARHGAP9, TXNIP, PIK3IP1, GATAD1, KIAA0513, NDUFB4P6, PIK3CD, LIMD1, RAP2B, RBM44, UQCRC2, ASB13, WDTC1, ZNF106, H3C3, AFF1, TTC7A, ZNF280D, ZDHHC20, GAB3,
DCST2, HSD17B11, DCAF12, CMTM7, PLCB2, SLC45A4, HACD4, BICRAL, WAS, SNX27, RBL2, HMBOX1, WIPF1, GPR79P, FKBP15, NSL1, GRB2, CALML4, TACC1, ITPR2, UHRF2P1, BMI1, ATG7, FAM120A, MRE11

Transcription factor: FLI1 (Fli-1 proto-oncogene, ETS transcription factor)
